GO term: G protein-coupled adenosine receptor activity
Species: Mus musculus
Database: Gene Ontology annotations
Description: Combining with adenosine and transmitting the signal across the membrane by activating an associated G-protein; promotes the exchange of GDP for GTP on the alpha subunit of a heterotrimeric G-protein complex.
Identifier: GO:0001609
Synonyms: adenosine receptor activity, G protein coupled; adenosine receptor activity, G-protein coupled; G protein coupled adenosine receptor activity; G-protein coupled adenosine receptor activity; P1 receptor
Parent terms: is a G protein-coupled receptor activity
Aspect: molecular function
Evidence codes: IBA biological aspect of ancestor; IDA direct assay; IEA electronic annotation; IMP mutant phenotype; ISO sequence orthology; ISS sequence or structural similarity

Genes annotated directly (6):
- Adora1 (adenosine A1 receptor): enables, IEA; IBA; ISO
- Adora2a (adenosine A2a receptor): enables, IMP (occurs in immature alpha-beta T cell) PMID:10845921; IDA (occurs in corpus striatum) PMID:10908627; IDA PMID:10934242; IMP (occurs in corpus striatum) PMID:11172060; 6 more
- Adora2b (adenosine A2b receptor): enables, IDA (part of G protein-coupled adenosine receptor signaling pathway) PMID:8157966; IEA; IBA
- Adora3 (adenosine A3 receptor): enables, IMP PMID:10660615; IDA (occurs in mast cell) PMID:12817016; IEA; ISS; 2 more
- Oxgr1 (oxoglutarate (alpha-ketoglutarate) receptor 1): enables, ISO PMID:15001573
- P2ry12 (purinergic receptor P2Y, G-protein coupled 12): enables, IMP PMID:11413167
